Organism: Homo sapiens
Source: Rat Genome Database disease ontology annotations
Evidence codes: EXP inferred from experiment; IAGP association of genotype and phenotype; ISS sequence or structural similarity

Genes annotated directly (8):
- DLX5 (distal-less homeobox 5): EXP from CTD
- FGFR2 (fibroblast growth factor receptor 2): IAGP from ClinVar PMID:25741868
- FLNA (filamin A): IAGP from ClinVar PMID:26404489
- LEF1 (lymphoid enhancer binding factor 1): IAGP from ClinVar PMID:25741868
- MAP3K20 (mitogen-activated protein kinase kinase kinase 20): ISS from MouseDO
- NIPBL (NIPBL cohesin loading factor): IAGP from ClinVar PMID:15318302
- PLAA (phospholipase A2 activating protein): IAGP from ClinVar PMID:16199547
- TP63 (tumor protein p63): IAGP from ClinVar PMID:10535733; IAGP from ClinVar PMID:16691622; IAGP from ClinVar PMID:25741868

Further genes annotated to more specific terms (3):
FBXW4, WNT10B, DLX6

Disease: split hand-foot malformation
A bone development disease characterized by malformation of the central rays of the autopod and presenting with syndactyly, median clefts of the hands and feet, and aplasia and/or hypoplasia of the phalanges, metacarpals, and metatarsals. Some patients also have mental retardation, ectodermal and craniofacial findings, and orofacial clefting.
Identifier: DOID:0090020
Synonyms: lobster-claw deformity; split hand/foot malformation; split-hand deformity; split hand foot deformity
Parent terms: is a bone development disease; is a Congenital Limb Deformities
Child terms with annotated genes: split hand-foot malformation 1 (2); split hand-foot malformation 4 (1); split hand-foot malformation 1 with sensorineural hearing loss (1); split hand-foot malformation 3 (1); split hand-foot malformation 6 (1); Split-Foot Malformation with Mesoaxial Polydactyly (1)
